Organism: Homo sapiens
Source: miEAA, NPInter mature

microRNAs (17):
hsa-miR-33b-3p, hsa-miR-130a-3p, hsa-miR-181b-3p, hsa-miR-193b-3p, hsa-miR-4262, hsa-miR-543, hsa-miR-6504-3p, hsa-miR-138-2-3p, hsa-miR-149-3p, hsa-miR-520d-5p, hsa-miR-520f-3p, hsa-miR-152-3p, hsa-miR-33a-3p, hsa-miR-331-3p, hsa-miR-3064-3p, hsa-miR-323a-3p, hsa-miR-665

microRNA set: KHDC1
